transcription factor TFIIIB complex
Danio rerio, Gene Ontology annotations

A transcription factor complex that is involved in regulating transcription from RNA polymerase III (Pol III) promoters. TFIIIB contains the TATA-binding protein (TBP) and two Pol III-specific proteins, B'' and BRF.

Identifier: GO:0000126
Parent terms: is a RNA polymerase III transcription regulator complex
Aspect: cellular component
Evidence codes: IBA biological aspect of ancestor; ISS sequence or structural similarity

Genes annotated directly (3):
- zgc:162472 (zgc:162472): part of, IBA
- bdp1 (BDP1 general transcription factor IIIB subunit): part of, IBA
- brf2 (BRF2 general transcription factor IIIB subunit): part of, ISS
